# Neutrophils, Bone

Organism: Mus musculus
Source: singleCellBase
Tissue: Bone

Markers, PMID 32024825 (2):
- Ly6g (lymphocyte antigen 6 family member G)
- Itgam (integrin alpha M)

Markers, PMID 32024825 (2):
- Ly6g (lymphocyte antigen 6 family member G)
- Itgam (integrin alpha M)

Papers: Regulation of heterotopic ossification by monocytes in a Mouse model of aberrant wound healing
